PNO1 (Homo sapiens): relations recorded in curated interaction databases

PNO1 interacts with ACE2 (BioGRID) [PMID 36057605]; ATP5F1C (IntAct/BioGRID/HPRD) [PMID 16169070]; BRD3 (BioGRID) [PMID 30554943]; BYSL (BioGRID) [PMID 22863883, 22939629, 26344197, 35271311]; CAND1 (IntAct/BioGRID) [PMID 21145461]; CCNF (BioGRID) [PMID 33729478]; CFTR (IntAct) [PMID 36012204]; CGAS (BioGRID) [PMID 30471916]; CHD3 (BioGRID) [PMID 28977666]; CHD4 (BioGRID) [PMID 28977666]; CIT (BioGRID) [PMID 31586073]; COMTD1 (IntAct/BioGRID) [PMID 26186194, 28514442, 33961781]; CSNK1E (IntAct/BioGRID) [PMID 21900206, 26344197]; CTNNB1 (BioGRID) [PMID 27684187]; DCUN1D5 (BioGRID) [PMID 35831314]; DDRGK1 (BioGRID) [PMID 32160526]; DDX21 (BioGRID) [PMID 35271311]; DDX49 (BioGRID) [PMID 22939629]; EED (BioGRID) [PMID 24457600]; EFTUD2 (BioGRID) [PMID 28515276]; EGFR (BioGRID) [PMID 24797263]; EGLN3 (IntAct/BioGRID) [PMID 26972000]; EIF3E (IntAct/BioGRID) [PMID 26496610]; EP300 (BioGRID) [PMID 33742100]; ESR1 (IntAct/BioGRID) [PMID 31527615].
PNO1 interacts with ESR2 (BioGRID) [PMID 29509190]; FAU (BioGRID) [PMID 22863883]; FBL (BioGRID) [PMID 22939629, 26344197]; FBXL6 (BioGRID) [PMID 32576198]; FOXA1 (BioGRID) [PMID 27926873]; FRZB (IntAct/BioGRID) [PMID 21900206]; FZR1 (BioGRID) [PMID 33306668]; G3BP2 (BioGRID) [PMID 35271311]; GSTP1 (IntAct/BioGRID/HPRD) [PMID 16169070]; HBP1 (BioGRID) [PMID 29911972]; HNF1A (BIND) [PMID 14988562]; HNF4A (BIND) [PMID 14988562]; HNRNPA1 (IntAct/BioGRID) [PMID 25324306, 30021884]; HNRNPA1L2 (IntAct/BioGRID) [PMID 30021884]; HNRNPA2B1 (IntAct/BioGRID) [PMID 30021884]; HNRNPU (IntAct/BioGRID) [PMID 26496610]; IFI16 (IntAct/BioGRID) [PMID 25665578]; IGFBP5 (IntAct/HPRD) [PMID 16169070]; INS (BioGRID) [PMID 32457219]; JPH3 (IntAct) [PMID 32814053]; KCMF1 (BioGRID) [PMID 22863883]; KLF6 (IntAct/BioGRID/HPRD) [PMID 16169070]; LGALS9 (BioGRID) [PMID 31995728]; LMBR1L (BioGRID) [PMID 31073040]; LRRC47 (BioGRID) [PMID 26344197].
PNO1 interacts with LTV1 (BioGRID) [PMID 35271311]; MAGEA8 (BioGRID) [PMID 33961781]; MAP1LC3B (BioGRID) [PMID 33545068]; MAX (BIND) [PMID 12808131]; MIB1 (BioGRID) [PMID 33961781]; MTMR3 (IntAct/BioGRID) [PMID 26186194, 28514442, 33961781]; MYC (BIND/IntAct/BioGRID) [PMID 12808131, 26496610, 29467282, 36424410]; NCBP2 (BioGRID) [PMID 35831314]; NCBP3 (IntAct/BioGRID) [PMID 26496610]; NCL (BioGRID) [PMID 35271311]; NFX1 (BioGRID) [PMID 31059266]; NOB1 (IntAct/BioGRID) [PMID 26186194, 26344197, 28514442, 32296183, 33961781]; NOC3L (BioGRID) [PMID 26344197]; NPM1 (IntAct/BioGRID) [PMID 26496610, 35271311]; NPM3 (IntAct/BioGRID) [PMID 24981860]; NR2C2 (BioGRID) [PMID 30463901]; NSUN2 (BioGRID) [PMID 26344197]; PABPC1 (IntAct) [PMID 26496610]; PARP1 (BioGRID) [PMID 35013556]; PDPK1 (IntAct/BioGRID) [PMID 21900206]; PICK1 (IntAct/BioGRID) [PMID 32296183]; PLEKHA4 (BioGRID) [PMID 31091453]; PPIE (BioGRID) [PMID 27684187]; PRKN (BioGRID) [PMID 35256949]; PSPC1 (BioGRID) [PMID 35271311].
PNO1 interacts with PTPN2 (BioGRID) [PMID 27432908]; PYM1 (BioGRID) [PMID 22863883]; RACK1 (BioGRID) [PMID 35271311]; RARA (BioGRID) [PMID 26496610, 35271311]; RB1 (BioGRID) [PMID 22939629]; RBM39 (BioGRID) [PMID 35271311]; RBM8A (BioGRID) [PMID 35271311]; RC3H1 (BioGRID) [PMID 30209976]; RECQL4 (BioGRID) [PMID 29229926]; RIOK1 (BioGRID) [PMID 35271311]; RIOK3 (BioGRID) [PMID 35271311]; RNF2 (BioGRID) [PMID 24457600]; RPL10 (IntAct/BioGRID) [PMID 26496610]; RPS11 (BioGRID) [PMID 35271311]; RPS12 (BioGRID) [PMID 22863883]; RPS13 (BioGRID) [PMID 22863883]; RPS15A (BioGRID) [PMID 22863883]; RPS16 (BioGRID) [PMID 35271311]; RPS20 (BioGRID) [PMID 22863883]; RPS23 (BioGRID) [PMID 22863883]; RPS24 (BioGRID) [PMID 22863883]; RPS26 (BioGRID) [PMID 22863883]; RPS27 (BioGRID) [PMID 22863883]; RPS3 (BioGRID) [PMID 22863883]; RPS5 (BioGRID) [PMID 22863883].
PNO1 interacts with RPS6 (BioGRID) [PMID 22863883]; RPS7 (BioGRID) [PMID 22863883]; RPS9 (BioGRID) [PMID 22863883]; RPSA (BioGRID) [PMID 26344197]; RXRG (IntAct/HPRD) [PMID 16169070]; RYBP (IntAct) [PMID 34316702]; SGSM2 (IntAct/BioGRID/HPRD) [PMID 16169070]; SLX9 (BioGRID) [PMID 35271311]; SOX2 (BioGRID) [PMID 34732716]; SRP68 (BioGRID) [PMID 35271311]; SRP9 (BioGRID) [PMID 35271311]; STOML2 (BioGRID) [PMID 35831314]; SUPT5H (IntAct/HPRD) [PMID 16169070]; TAF1 (BIND) [PMID 12808131]; TFAP2C (BioGRID) [PMID 35831314]; TIPARP (BioGRID) [PMID 35439318]; TMOD1 (BioGRID) [PMID 33961781]; TRAF6 (IntAct) [PMID 17353931]; TRIM67 (BioGRID) [PMID 36215168]; TSR1 (BioGRID) [PMID 22863883, 35271311]; UTP14A (IntAct/BioGRID) [PMID 26186194, 28514442, 33961781]; UTP14C (IntAct/BioGRID) [PMID 26186194, 28514442, 33961781]; VCP (BioGRID) [PMID 23383273]; WDR26 (BioGRID) [PMID 22863883]; WDR3 (BioGRID) [PMID 22939629].
PNO1 interacts with XPO1 (BioGRID) [PMID 26673895]; ZC3H18 (BioGRID) [PMID 29298432]; ZRANB1 (BioGRID) [PMID 35944360].